Set: actin cortical patch assembly (GO:0000147)
Species: Saccharomyces cerevisiae
Database: YeastEnrichr library GO Biological Process 2018
Set type: genes annotated to a Gene Ontology biological process

Genes (18):
- PAN1 (actin cytoskeleton-regulatory complex protein PAN1)
- END3 (End3p)
- AIM3 (Aim3p)
- ENT4 (Ent4p)
- ABP1 (Abp1p)
- PRK1 (serine/threonine protein kinase PRK1)
- ARK1 (serine/threonine protein kinase ARK1)
- AKL1 (serine/threonine protein kinase AKL1)
- VRP1 (Vrp1p)
- ENT2 (epsin)
- LAS17 (actin-binding protein LAS17)
- SYP1 (Syp1p)
- SLA2 (Sla2p)
- SLA1 (cytoskeletal protein-binding protein SLA1)
- ENT3 (Ent3p)
- ENT1 (epsin)
- ARC19 (Arc19p)
- ARC15 (Arc15p)
